Set: LAD1
Species: Homo sapiens
Database: Harmonizome dataset Pathway Commons Protein-Protein Interactions
Description: ladinin 1. The protein encoded by this gene may be an anchoring filament that is a component of basement membranes. It may contribute to the stability of the association of the epithelial layers with the underlying mesenchyme. [provided by RefSeq, Jul 2008] (NCBI Entrez Gene Database, 3898)
Link: http://www.ncbi.nlm.nih.gov/gene/3898
Set type: interacting protein
Association: protein-protein associations from low-throughput or high-throughput protein-protein interaction data
Measurement: association by data aggregation

Genes (681):
RPS9, RPL19, SF3A2, RFC4, POLR1C, MRM1, RNF2, PLOD3, RSRC2, MCM7, CHERP, RPS13, PRPF19, SFPQ, HSPA8, SAFB2, YTHDF3, RPS3, ACTN1, JUP, ARHGEF6, DDX18, CWC27, ZC3H18, FLNC,
DAP3, FAM120A, DDX51, MED16, HNRNPL, SYNGAP1, EXOSC6, NOLC1, TRIM29, KHSRP, PABPC1, EIF3K, NMT1, TRMT6, HNRNPAB, RPS4X, MARVELD2, TSLIG2, CAVIN1, SF3A1, RBM12, LUC7L, CAPRIN1, AKAP9, RFC1,
PPP1CA, SMARCC2, MRPS11, LYZ, PEG3, RBM47, CCDC106, RPL8, FN1, NELFB, PRKRA, ZC3HAV1, DNAJC9, POLR2D, RPL3L, HSPA6, RPS28, LSM2, MRPS22, SLC1A3, EEF1A2, STT3B, MSH6, HP1BP3, RPS4Y2,
RTRAF, HMGB2, SSR1, RPL3, HNRNPM, KPNB1, ACTR3, RPS14, MTDH, RPLP0, HDLBP, DDX6, GSN, G3BP2, DDX46, ZC3H4, RBM19, NXF1, TTC7A, EXOSC9, ALG3, RGS7, SMU1, RPS17, EIF2S2,
ANAPC5, CSTF2, HNRNPR, SERBP1, DDX41, POLR1A, LYN, NSUN2, SCN1A, SNRPD2, DDX42, LIMA1, RPS18, HNRNPDL, SF3B3, RPP38, RPS4Y1, MAP4, THRAP3, HSD17B4, CCDC88C, SRSF11, RPL26L1, PELP1, ANXA2,
POLR3A, APP, MGME1, SRSF6, MRPS31, RPL36AL, CHCHD1, MOGS, HEXIM2, RPS10, HNRNPLL, EIF4B, SSBP1, AIMP2, LDHB, GTF2B, HKDC1, DDX56, HMGB3, ZRANB2, GEMIN5, LMNB2, H3-3A, DUS3L, CRYBG1,
MED23, PIK3R4, PNO1, MTREX, GOLGA3, HNRNPC, SRPRB, NOB1, ASPH, COLGALT1, RPS16, MICU1, NCBP1, STRAP, CHTF18, POLR2H, MIOS, SRRT, RSL1D1, RPL36A, U2SURP, MCM4, TUFM, ANKFY1, RPL31,
KATNAL2, MSH2, TOX4, DDX21, GNB3, HNRNPU, A1CF, LRPPRC, PRPF6, U2AF1, TRIM24, RPL27A, AIMP1, SLIRP, YARS2, SND1, TBL2, NAT10, GTF3C1, ST6GAL2, ESR2, DIS3, HEXIM1, PTBP3, MED13,
RPS29, RBM27, ADD3, HCFC2, EEF1E1, EIF3E, LONP1, RPS23, SDAD1, MYLK2, RPL7, LSM6, SNRPA1, ACTB, MYO3B, MRPS23, PREPL, ATAD3A, JCAD, LARP1, PABPC3, SIN3A, EIF4G1, BYSL, DDX17,
TP53, RPL7A, GTPBP4, DDX50, NONO, CPSF2, ATG2A, DARS1, DDX47, RMDN3, DDX5, FBL, PBRM1, LSM3, RPL26, YTHDF2, NOP14, HTATSF1, EIF3A, HNRNPD, ABLIM3, CIRBP, SF3B2, RANBP2, LSM14B,
SNW1, FLNB, LARP7, EPRS1, MRPS9, ILF3, PUS7, RPS11, ACLY, RFC2, ARPC2, LUC7L2, SRSF1, MRPL44, POLD3, EIF3I, PEG10, H1-3, U2AF2, LARS1, DTYMK, ADD1, PRKDC, ACTN3, PUF60,
FUBP3, GNL2, PROSER2, RPL36, ASF1A, TAF15, HNRNPA2B1, TUBB, HNRNPK, SSB, EXOSC5, LMNA, DDX39A, LMNB1, GIGYF1, RPP30, EIF3M, EDC4, LDHA, RALY, PPIL4, SRSF5, ZNF185, DDX1, LYAR,
EHHADH, MARCKS, SART1, NPLOC4, RPF2, FXR1, CAMK2G, ARHGEF7, GFAP, BUD31, MRPS7, RRBP1, ATP5F1C, RNMT, AP2A1, EXOSC4, POLD1, LRRC1, NAA38, DDX54, IGF2BP3, HEATR4, FLG, SUB1, NUCLEOLIN,
RRP12, CPSF6, HMGB1, MED27, BICD1, RPS2, MTHFD1, RPS8, RPL35, CELF1, PABPC1L, TMEM109, MRPS14, CKAP4, RBMXL2, RPL32, ATIC, KCTD12, DARS2, EIF2S3, CSTF1, EIF3H, H1-2, RARS2, H1-4,
CDC16, MIDEAS, PCBP2, BCLAF1, GNL3, LSR, TRMT61A, SNRPD3, ATP5PB, CHM, RPL29, CTNNB1, SNRPD1, IGF2BP1, RPL38, EPB41L5, POLDIP3, PDF, CTNND1, MED4, MED24, SUPT5H, COL17A1, ERH, EIF4H,
NUDT21, PRPF4, SNRNP70, IFI16, ALYREF, MARCKSL1, SF3A3, G3BP1, ILF2, PNPLA6, RPS3A, EML4, HACD3, TRA2B, WDR43, EIF3C, LZTS2, SHMT2, GTF2E2, SF3B5, SRP9, PRPH, SNRPB2, SEPTIN2, NRIP1,
MRPS2, RBM25, POLR2E, RPL24, SMN2, HNRNPA3, SREK1, SYNCRIP, NUP88, EIF3L, MED14, C19orf53, FMR1, KRI1, SRSF7, SMARCA5, C1QBP, RPL21, MATR3, BUD23, NOP2, PECR, IARS1, SLC25A3, VIM,
DDX3X, PPIG, NBPF8, FASTKD2, GVINP1, PPP1R12A, CWC15, XRN2, DNTTIP1, AHNAK, CLASP2, SMARCC1, MRPS5, SPATS2L, PPP1R10, MARS1, COPG2, POLR1G, PRPF3, POLR2C, RPS27, WDR18, ZCCHC8, CILK1, EIF3D,
PARP1, SIPA1L2, LSM1, ASB2, NFATC2IP, TEX10, TRIM25, NOP56, DECR1, RPS26, PABPC5, POLR2I, GTF3C2, PLK1, SOX15, CNN1, DAZAP1, NOP9, SRSF4, NOA1, COBLL1, H1-10, PSMD1, GUF1, SMC1A,
DLGAP4, S100A10, MCM6, RBM3, PABPN1, MCM5, SEPTIN9, PRRC2A, IQSEC1, GTF3C4, DYRK1B, MED12, ESR1, DBR1, ELAVL1, TDRD5, SIPA1L1, RPL5, IK, EIF2S1, RBM39, HNRNPH3, RPL17, UTP18, RBM42,
RPS24, RPL18A, CPT1A, PSPC1, NUP205, TFB2M, SRSF3, POLR2A, CKAP5, MYL6, RPS7, H1-0, TCOF1, UBAP2L, DKC1, HSPA9, EIF3G, KHDRBS1, PKP2, POLRMT, SEPTIN7, RBM43, MCM3, HCFC1, DHX16,
GFPT1, FUS, MRPL11, PBXIP1, HSPA1B, HNF4A, XRCC6, MTA2, TRIM28, DTX3L, EIF3B, FIP1L1, CLCF1, RPS25, PES1, BRD8, MRPS21, SPRR1B, LSM7, RARS1, TFPI, RPL23, TFAM, POP5, EMG1,
PTBP1, GAR1, PRPF31, DRG1, SF3B1, H4C6, DPY30, GSPT1, MRPS35, RBM26, USP7, FUBP1, THOC6, LRRC59, SLC7A6, RPL23A, HNRNPA1, MRPS15, HNRNPH1, PCBP1, SGPL1, HNRNPF, NOP53, TARDBP, CDC42,
RPS12, HNRNPA0, LARP4, COPB2, HSP90AA1, SFN, POLR3C, SNRNP200, NCOA3, LAS1L, CTTN, PRDX4, EWSR1, RACK1, FGFBP1, NUSAP1, CPSF1, TMPO, BUD13, PRDX3, RPS6, DDX3Y, RBMX, CGN, RBM10,
PRRC2C, CCAR1, MRPS28, EPB41L2, CTNNA1, MYO1C, QARS, H1-5, SYNE1, TIA1, MED17, TSLIG3A, MPHOSPH10, SNTB2, TIAL1, RPS27L, WDR62, ZC3H15, DDX23, PPAN, USP10, CSTF3, LSM14A, RBM15, CPSF7,
ACAD11, RPL22, IQGAP1, USP39, GTF2I, HNRNPUL2, PRKCD, HR, SMTN, MRPL45, TMEM214, MYBBP1A, LIG3, KARS1, PKP3, SF3B4, SRSF2, PRPF8, HSP90AB1, MED1, MRPS18C, API5, GTF3C5, FTSJ3, RECQL,
HPSE, GOLGA4, POLR2B, ERI1, EIF3F, AUH, IGF2BP2, RTCB, NPM1, GTPBP10, XRCC5, MRPS27, SRP14, ZNF787, CDC5L, MRPS34, RBM14, FEN1, PTCD3, TRMT112, DHX9, TSLIG3B, DHX15, MRPS18B, RPL13AP3,
RPS15A, TOGARAM1, PLEC, MCM2, EFTUD2, CSDE1
